Organism: Homo sapiens
Source: miEAA, NPInter mature

microRNAs (260):
hsa-miR-101-3p, hsa-miR-105-3p, hsa-miR-106a-3p, hsa-miR-106b-3p, hsa-miR-10a-3p, hsa-miR-10b-3p, hsa-miR-1197, hsa-miR-122-3p, hsa-miR-1224-3p, hsa-miR-1226-3p, hsa-miR-1227-3p, hsa-miR-1234-3p, hsa-miR-124-3p, hsa-miR-125a-3p, hsa-miR-126-3p, hsa-miR-1266-5p, hsa-miR-1271-3p, hsa-miR-1272, hsa-miR-1276, hsa-miR-1281, hsa-miR-1283, hsa-miR-129-2-3p, hsa-miR-1297, hsa-miR-1302, hsa-miR-1305,
hsa-miR-130a-3p, hsa-miR-130b-3p, hsa-miR-1322, hsa-miR-136-3p, hsa-miR-138-2-3p, hsa-miR-139-3p, hsa-miR-144-3p, hsa-miR-146a-3p, hsa-miR-148a-3p, hsa-miR-148b-3p, hsa-miR-152-3p, hsa-miR-153-3p, hsa-miR-155-3p, hsa-miR-15a-3p, hsa-miR-15b-3p, hsa-miR-16-1-3p, hsa-miR-17-3p, hsa-miR-181a-2-3p, hsa-miR-181b-3p, hsa-miR-181c-3p, hsa-miR-181d-5p, hsa-miR-182-3p, hsa-miR-183-3p, hsa-miR-185-3p, hsa-miR-186-3p,
hsa-miR-187-3p, hsa-miR-18b-5p, hsa-miR-190a-5p, hsa-miR-190b-5p, hsa-miR-193a-3p, hsa-miR-195-3p, hsa-miR-196a-3p, hsa-miR-19a-3p, hsa-miR-19b-1-5p, hsa-miR-19b-2-5p, hsa-miR-200b-5p, hsa-miR-200c-3p, hsa-miR-205-3p, hsa-miR-2052, hsa-miR-20a-3p, hsa-miR-20b-3p, hsa-miR-21-3p, hsa-miR-2110, hsa-miR-2114-3p, hsa-miR-216a-3p, hsa-miR-218-1-3p, hsa-miR-218-2-3p, hsa-miR-219a-5p, hsa-miR-223-3p, hsa-miR-224-3p,
hsa-miR-2277-3p, hsa-miR-2278, hsa-miR-23a-3p, hsa-miR-23b-3p, hsa-miR-23c, hsa-miR-24-1-5p, hsa-miR-24-2-5p, hsa-miR-26a-2-3p, hsa-miR-26b-3p, hsa-miR-27b-3p, hsa-miR-2861, hsa-miR-296-3p, hsa-miR-299-3p, hsa-miR-29a-3p, hsa-miR-29b-1-5p, hsa-miR-29b-2-5p, hsa-miR-300, hsa-miR-301a-3p, hsa-miR-301b-3p, hsa-miR-302a-3p, hsa-miR-302b-3p, hsa-miR-302c-3p, hsa-miR-302d-3p, hsa-miR-302e, hsa-miR-3064-3p,
hsa-miR-3065-3p, hsa-miR-30a-3p, hsa-miR-30b-3p, hsa-miR-30c-1-3p, hsa-miR-30d-3p, hsa-miR-30e-3p, hsa-miR-31-3p, hsa-miR-3118, hsa-miR-3121-3p, hsa-miR-3122, hsa-miR-3123, hsa-miR-3127-5p, hsa-miR-3133, hsa-miR-3134, hsa-miR-3140-3p, hsa-miR-3144-3p, hsa-miR-3148, hsa-miR-3150a-3p, hsa-miR-3153, hsa-miR-3154, hsa-miR-3157-5p, hsa-miR-3163, hsa-miR-3173-3p, hsa-miR-3180-3p, hsa-miR-3184-3p,
hsa-miR-3185, hsa-miR-3190-5p, hsa-miR-3201, hsa-miR-323a-3p, hsa-miR-323b-3p, hsa-miR-335-3p, hsa-miR-33a-3p, hsa-miR-340-3p, hsa-miR-34a-3p, hsa-miR-34b-3p, hsa-miR-3666, hsa-miR-3681-3p, hsa-miR-369-3p, hsa-miR-370-3p, hsa-miR-371a-3p, hsa-miR-372-3p, hsa-miR-373-3p, hsa-miR-374a-3p, hsa-miR-374b-3p, hsa-miR-381-3p, hsa-miR-409-3p, hsa-miR-412-3p, hsa-miR-423-5p, hsa-miR-424-3p, hsa-miR-425-5p,
hsa-miR-4252, hsa-miR-4260, hsa-miR-4262, hsa-miR-4271, hsa-miR-4272, hsa-miR-4273, hsa-miR-429, hsa-miR-4295, hsa-miR-4298, hsa-miR-4299, hsa-miR-4306, hsa-miR-4307, hsa-miR-4323, hsa-miR-4328, hsa-miR-433-3p, hsa-miR-4465, hsa-miR-449a, hsa-miR-449b-3p, hsa-miR-450b-3p, hsa-miR-454-3p, hsa-miR-4782-5p, hsa-miR-485-3p, hsa-miR-488-3p, hsa-miR-491-3p, hsa-miR-493-3p,
hsa-miR-494-3p, hsa-miR-495-3p, hsa-miR-497-3p, hsa-miR-500a-3p, hsa-miR-503-5p, hsa-miR-505-3p, hsa-miR-506-3p, hsa-miR-508-3p, hsa-miR-509-3-5p, hsa-miR-509-3p, hsa-miR-511-5p, hsa-miR-512-3p, hsa-miR-513a-3p, hsa-miR-513b-5p, hsa-miR-513c-5p, hsa-miR-514a-3p, hsa-miR-514b-3p, hsa-miR-518a-3p, hsa-miR-519a-3p, hsa-miR-519b-3p, hsa-miR-519c-3p, hsa-miR-519d-3p, hsa-miR-520a-3p, hsa-miR-520a-5p, hsa-miR-520b-3p,
hsa-miR-520c-3p, hsa-miR-520d-3p, hsa-miR-520d-5p, hsa-miR-520e-3p, hsa-miR-520f-3p, hsa-miR-520g-3p, hsa-miR-520h, hsa-miR-522-3p, hsa-miR-524-3p, hsa-miR-526b-3p, hsa-miR-527, hsa-miR-532-3p, hsa-miR-539-5p, hsa-miR-541-3p, hsa-miR-543, hsa-miR-545-3p, hsa-miR-548a-3p, hsa-miR-548c-3p, hsa-miR-548d-3p, hsa-miR-548e-3p, hsa-miR-548f-3p, hsa-miR-548g-3p, hsa-miR-548k, hsa-miR-548l, hsa-miR-548p,
hsa-miR-548q, hsa-miR-548s, hsa-miR-548v, hsa-miR-548x-3p, hsa-miR-553, hsa-miR-556-3p, hsa-miR-570-3p, hsa-miR-576-3p, hsa-miR-577, hsa-miR-582-3p, hsa-miR-583, hsa-miR-584-5p, hsa-miR-588, hsa-miR-589-3p, hsa-miR-596, hsa-miR-607, hsa-miR-615-3p, hsa-miR-616-3p, hsa-miR-627-5p, hsa-miR-646, hsa-miR-652-3p, hsa-miR-653-5p, hsa-miR-654-3p, hsa-miR-656-3p, hsa-miR-664a-3p,
hsa-miR-665, hsa-miR-7-2-3p, hsa-miR-766-3p, hsa-miR-888-3p, hsa-miR-891b, hsa-miR-9-3p, hsa-miR-93-3p, hsa-miR-940, hsa-miR-944, hsa-miR-96-5p

microRNA set: TNRC6A
